Organism: Homo sapiens
Source: UniBind robust binding sites (part 2 of 10)
Method: ChIP-seq peaks with a well-placed motif match, within 1000 bases of a transcription start site; from most of the collection's experiments

Genes with a site, most supported first, continued:
SYK, NIPSNAP3A, RPL31P43, ENSG00000236643, LRSAM1, RPL12, TRUB2, COQ4, SET, TRAF2, MIR4479, ENSG00000148362, GEMIN8, UPF3B, DNAJC16, RNU1-2, RSRP1, AL031432.3, AL512408.1, TXLNA, TSLIG1, ENSG00000214141, AKR1A1, TCEANC2, MIR4781,
JUN, PATJ, MIGA1, RNA5SP21, GBP2, LRRC8B, AL596214.1, ENSG00000226067, ENSG00000281741, RNVU1-15, RNVU1-8, PRPF3, MRPL9, OAZ3, RUSC1, RUSC1-AS1, TSACC, CCT3, ACKR1, CD247, SFT2D2, RABGAP1L, COP1, ENSG00000236021, BPNT1,
MIA3, AHCTF1, PRPF18, ZNF438, CCDC7, ENSG00000286409, GOT1, GOT1-DT, SLF2, AL138762.1, SIRT3, MOB2, CARS1, AC108448.3, CAVIN3, SWAP70, NCR3LG1, AC124798.2, ENSG00000255270, QSER1, TCP11L1, MS4A14, VWCE, CPSF7, SDHAF2,
ENSG00000256591, SF3B2, POLD4, C11orf24, LOC105369363, AP002761.2, ANKRD42, RAB38, CCDC82, JRKL, STT3A, ENSG00000149557, LINC02098, LPCAT3, MAGOHB, PTHLH, SINHCAF, SLC38A2, ZNF641, AC090115.1, ESPL1, PA2G4, PTGES3, SRGAP1, CNOT2,
PRANCR, SYT1, AC009522.1, ARL1, NUAK1, POLR3B, CHFR, ENSG00000236617, RPL21, ENSG00000234772, ENSG00000275294, DGKH, DLEU2, MIR3613, CLN5, ENSG00000283208, ING1, DMAC2L, ENSG00000258537, SIX4, ENSG00000133961, UBR7, GON7, GLRX5, SNHG10,
AL132801.1, ENSG00000291313, CRIP1, ENSG00000257341, EMC4, MFAP1, CGNL1, ICE2, RORA-AS1, USP3, BBS4, HIGD2B, SIN3A, PEAK1, TSR3, GNPTG, LOC124900372, CLN3, ENSG00000261832, ENSG00000279789, INO80E, SRCAP, MIR3935, RSPRY1, ENSG00000260914,
LINC01572, SRR, AC004771.4, NUP88, RPAIN, TNFRSF13B, 7SK, JUP, G6PC3, GJC1, SRSF1, ENSG00000266086, GPR142, LOC105274304, CCDC137, OXLD1, MCRIP1, PIEZO2, IZUMO4, AC011498.1, PLIN3, CATSPERD, LONP1, NRTN, ENSG00000167774,
RPS28, NDUFA7, ALKBH6, ENSG00000248101, LOC101927572, SPINT2, B9D2, CD79A, PAFAH1B3, PRR19, ZNF45, PRRG2, NOSIP, ZNF524, FIZ1, ALKAL2, ENSG00000228643, CENPO, PTRHD1, ENSG00000289567, ENSG00000119812, MTA3, ENSG00000289065, CIMIP6, SMANTIS,
SPR, EMX1, CCT7, MRPS5, ENSG00000237753, PKP4, CCDC148, MARCHF7, AC009961.1, ENSG00000224467, BZW1, BZW1-AS1, PNKD, NDUFA10, HDLBP, CSNK2A1, SNRPB, CRLS1, MCM8-AS1, DSTN, ZNF133, HM13, HM13-AS1, ARFGEF2, ZNFX1,
ZFAS1, PFDN4, TPD52L2, ENSG00000268858, PPM1F, ENSG00000224086, SFI1, Z82244.1, NCF4, DENND6B, AC026202.2, PRRT3, TGFBR2, ARIH2, ARIH2OS, GNAI2, DNASE1L3, ROBO1, SENP7, GCSAM, TBILA, PLA1A, SLC49A4, WWTR1, WWTR1-AS1,
RARRES1, NMD3, MYNN, LINC02068, ENSG00000231770, LOC124909475, NCBP2AS2, DRC9, CPEB2, TLR1, CXCL5, ENSG00000287037, PPM1K-DT, PPM1K, RPL34, RPL34-DT, ANXA5, ELF2, ANXA2R-AS1, C5orf34, AC114956.1, AC026726.1, CSF2, RAD50, ENSG00000289267,
VTRNA1-2, ENSG00000228737, RPS14, GALNT10, SLU7, FBXW11, ENSG00000288799, LOC105377730, ENSG00000289170, CREBRF, MAML1, ENSG00000233937, AL139095.5, EDN1, LOC105374971, HLA-DQA1, YIPF3, CILK1, LRRC1, LRRC1-DT, IBTK, TPBG, ENSG00000286875, SNORD50B, MED23,
ENPP3, LINC01013, SGK1, PHACTR2, IL6-AS1, SPMIP4, POM121, YWHAG, SRI, CDK6, AC006159.1, LINC-PINT, PPP2CB, BRF2, POLR2K, DCAF13, CKS2, ERCC6L2-AS1, ERCC6L2, FKTN, FKTN-AS1, PTGES, LOC105376314, TMEM203, NDOR1,
NELFB, TOR4A, PIGA, AP1S2, RPL39, LOC107985694, CUL4B, KIF1B, NBPF1, HNRNPR, MIR4425, ENSG00000204060, CCDC24, KIF2C, CLCA4-AS1, GBP3, TMEM167B, TMEM167B-DT, ENSG00000223804, ENSG00000290569, NBPF12, NBPF11, MRPS21, RAB13, ENSG00000285641,
RPS27, UBE2Q1, MRPL24, DARS2, CENPL, REN, RASSF5, TRAF3IP3, C1orf74, ARID4B, GGPS1, KMO, ADARB2, MCM10, SUV39H2, ENSG00000272853, MEIG1, MINDY3, NUDT13, ATAD1, CFL1P1, ANKRD2, LOC105378482, PSMD13, DEAF1,
RPL21P97, PIK3C2A, SLC1A2-AS1, ZNF408, ARHGAP1, PSMC3, TIMM10, CAPN1, CAPN1-AS1, FIBP, ZDHHC24, ACTN3, ANKRD42-DT, CREBZF, ENSG00000288809, FYRD1, APOLD1, SLC38A4-AS1, VDR, PRKAG1, RHEBL1, EIF4B, BBS10, EEA1, SBNO1,
SBNO1-AS1, MIR8072, NCOR2, ENSG00000279065, ENSG00000237637, VWA8, VWA8-AS1, CBY2, ENSG00000235366, OBI1, RNA5SP38, NFATC4, DDHD1, DDHD1-DT, AL355076.2, CINP, TECPR2, RCOR1, TEX22, NIPA1, CYFIP1, LOC105370777, SHF, MYO1E, RNU5B-1,
CLN6, ENSG00000260007, KIF23, KIF23-AS1, ENSG00000245750, PRMT2IP, HMG20A, KLHL25, KCTD5, ENSG00000279901, HMOX2, ENSG00000140650, TMEM186, MIR365A, HIRIP3, CD2BP2, ENSG00000260219, ZNF785, AC093249.2, SRCAP-AS1, STX4, CHD9, PSME3IP1, CMTM3, RNU4-30P,
ZFHX3-AS1, ENSG00000197912, SLC43A2, ENSG00000262810, ELAC2, ENSG00000263370, CSF3, ENSG00000265799, BECN1, MIR6781, TMEM106A, DUSP3, EFTUD2, DNAAF19, C17orf58, AMZ2, PRKAR1A, MRPL58, MRPL38, TK1, AFMID, ENSG00000267737, LOC105371956, ZNF397, PIK3C3,
ENSG00000266844, ATP9B, MOB3A, TJP3, SIRT6, ANKRD24, RANBP3, RANBP3-DT, ICAM3, ZNF442, ZNF443, ENSG00000268870, ENSG00000141858, PIK3R2, ENSG00000268173, CEBPG, ZNF790, ZNF875, ZNF573, ENSG00000267422, RAB4B, ENSG00000171570, ZNF575, ZNF223, PVR,
NOP53, VRK3, JOSD2, ZNF766, ZNF331, ZNF805, CYS1, BABAM2, RBKS, STRN, MDH1, WDPCP, AC110614.1, KRCC1, LINC03052, ENSG00000291126, SNRNP200, POU3F3, WDSUB1, BAZ2B, CIRSR, SCRN3, LINC01116, LINC01117, STRADB,
TRAK2, NDUFS1, EEF1B2, ENSG00000229647, AAMP, PDE6D, CPXM1, MKKS, NOL4L, EDEM2, YWHAB, AL008725.1, STK4, STX16, STX16-NPEPL1, ENSG00000289322, AC016026.2, OSM, PLA2G6, JOSD1, RPS19BP1, SNU13, C22orf46P, PPARA, PPP6R2,
THUMPD3, AC026191.1, TADA3, ARPC4, ARPC4-TTLL3, LINC00852, SMARCC1, IP6K2, TASOR, PSMD6, FOXP1, LINC01215, FAM162A, MIX23, TOPBP1, ENSG00000291042, PLOD2, ENSG00000279320, SIAH2, ENSG00000289005, IQCJ-SCHIP1, PPM1L, LINC02028, DLG1, DLG1-AS1,
SLC26A1, CTBP1, CTBP1-DT, MAEA, LAP3, ADAMTS3, CCNI, ENSG00000289496, TBCK, AIMP1, ENSG00000288913, RAPGEF2, SORBS2-AS1, SKP2, LMBRD2, GCNT4, ENSG00000250330, NREP, SEPTIN8, RBM22, HNRNPH1, JARID2, ENSG00000289981, H3C2, ENSG00000289117,
ENSG00000291338, H2BC5, H1-5, ENSG00000288805, TCF19, CCHCR1, PSMB8, AARS2, TTK, SNX14, CNR1, PKIB, ENSG00000280155, CITED2, ENSG00000257065, SF3B5, MTRF1L, SYTL3, LOC124901449, IL6, IGF2BP3, RPS29P14, CHCHD2, RABGEF1, AC027644.3,
AC211476.2, ENSG00000235090, CDK6-AS1, ORC5, ENSG00000224897, CALD1, FAM131B-AS2, ZYX, ENSG00000289470, LINC01003, CTSB, LONRF1, ENSG00000233858, GGH, PEX2, ENSG00000288756, IMPA1, ENSG00000253320, SLC25A32, NDUFB9, TATDN1, GRINA, AL513412.1, MTAP, ENSG00000264545,
NFX1, ALDH1B1, ZNF367, ECPAS, SLC31A2, RGS3, AKNA, RABEPK, SLC25A25, LCN2, GPR107, ENSG00000289226, PRICKLE3, THOC2, C1orf159, AURKAIP1, WRAP73, LINC01134, KCNAB2, ENSG00000237436, SZRD1, EMC1-AS1, CDC42, SESN2, RBBP4,
HIVEP3, ZMYND12, PPCS, ERMAP, SVBP, DMAP1, JAK1, PDE4B, IL23R, LRRC40, SRSF11, ZRANB2-DT, RPF1, ZNF644, AC104506.1, AMIGO1, SLC16A1, ENSG00000226419, HIPK1, ATP1A1-AS1, NBPF26, NOTCH2NLR, ACP6, RNVU1-22, ASH1L,
MIR6738, MIR9-1, PIGM, USF1, RGS5, POGK, VAMP4, SUCO, ZBTB37, GAS5, TOR3A, AL160286.3, NAV1, GOLT1A, UTP25, ENSG00000233626, TAF1A, TAF1A-AS1, TARBP1, RBM34, ENSG00000289114, B3GALNT2, AL359764.3, ENSG00000235021, WDR37,
MIR1915, ACBD5, DDIT4, DDIT4-AS1, AL138767.1, PAPSS2, KIF11, ITPRIP, ABLIM1, TIAL1, GLRX3, TSPAN4, RRP8, ILK, AC091564.2, ENSG00000246250, ACCS, ATG13, HARBI1, SLC39A13-AS1, AGBL2, AHNAK, AP001363.2, COX8A, ENSG00000256100,
STIP1, ENSG00000289486, KAT5, AP003419.2, USP2, PTPN6, GPRC5D-AS1, AC121338.2, SPATS2, BCDIN3D, HOXC9, TSPAN8, ANKS1B, AC078916.1, TMEM263, TMEM263-DT, TAOK3, MLEC, ABCB9, RILPL2, TMED2, ENSG00000247373, UBC, MIR5188, RNF6,
AL138966.2, HSPH1, TDRD3, GAS6, GAS6-DT, TRAJ52, LRP10, ACIN1, NRL, SEPTIN7P1, BRMS1L, AL162311.3, RPS29, AL139099.1, SOCS4, WDHD1, HIF1A, ENSG00000258777, HIF1A-AS3, MTHFD1, ENSG00000234911, PALS1, BATF, CEP128, ENSG00000251161,
ITPKA, GOLM2, ENSG00000289277, TMOD3, MIR422A, PIF1, RPL4, SNHG21, AC105339.6, ISG20, ENSG00000289200, TTC23, LUC7L, UBE2I, AC120498.9, COG7, LOC124903667, SPN, PAGR1, KRABD5, GFOD2, PHLPP2, AC009097.4, ZFP1, ENSG00000279907,
CRK, WDR81, ACADVL, ELP5, CTDNEP1, DNAH2, SNORD42B, SLFN12, RPL23, MED1, ENSG00000279069, SNHG16, AC015802.4, FAAP100, AC139530.1, ENSG00000262660, MRPL12, ASPSCR1, AP002478.2, ATP8B1-AS1, LOC124904358, GPX4, PLEKHJ1, ZNF555, MPND,
UBXN6, TRIR, GCDH, PDCD2L, ENSG00000226510, SUPT5H, AKT2, SNRPA, ACTMAP, ENSG00000213904, ZNF155, ZNF225-AS1, ZNF225, SYMPK, AC011466.1, CARD8-AS1, GRWD1, CA11, ZNF473, ZNF350, CDC42EP5, ZNF579, EPN1, AC008735.2, ZNF211,
CIB4, TTC27, SRSF7, COX7A2L, PRKCE, FOXN2, LOC105374593, COMMD1, EHBP1, ENSG00000270354, PCBP1-AS1, RTKN, PCGF1, KANSL3, ACTR1B, LOC124900516, AC018730.1, SULT1C4, SLC20A1, ACTR3-AS1, RNU4ATAC, ENSG00000265451, LIMS2, RPRM, BAZ2B-AS1,
STK39, WDR75, ENSG00000288866, NBEAL1, MREG, TNS1, STK11IP, ATG16L1, STK35, PCED1A, VPS16, RNF24, AL121757.2, SHLD1, RBBP9, RIN2, FRG1BP, UQCC1, SNORD12C, ENSG00000277830, AL161937.1, ENSG00000290226, ETS2, AP001469.3, UFD1-AS1,
C22orf39, TXNRD2, SMTN, LGALS1, ZBED4, SYCE3, ANKRD28, CMC1, ENSG00000288926, LOC105377035, RPSA, CDC25A, DALRD3, NDUFAF3, MIR191, RHOA, TCTA, ENSG00000290318, DAG1, APEH, AC097015.1, CACNA1D, GXYLT2, TIMMDC1, ENSG00000272662,
RPL32P3, ENSG00000240006, EPHB1, ARMC8, TM4SF1, SERP1, EIF2A, PDCD10, SERPINI1, NCEH1, AC108667.2, MAGEF1, LOC107986163, SENP2, LSG1, GMPSP1, CC2D2A, ZBED11, ENSG00000288606, OCIAD1, YTHDC1, SEPTIN11, ENSG00000289586, SEC31A, TMEM154,
CENPU, MIR3945HG, TRIO, NUP155, HMGCS1, COX7C, ERAP2, FER, ENSG00000224032, SNORA13, GDF9, UQCRQ, BRD8, KIF20A, IK, NDUFA2, MIR3655, ARHGAP26, CD74, MRPL22, SPDL1, BLOC1S5, BLOC1S5-TXNDC5, TPMT, H2BC4,
HMGN4, MUC22, TNF, PSMB8-AS1, SLC39A7, RXRB, CUTA, BNIP5, FBXO9, CEP85L, IFNGR1, ENSG00000232618, EZR, FSCN1, AIMP2, PMS2, USP42, ENSG00000227436, POLR2J4, ENSG00000273432, ENSG00000290872, BCL7B, PTPN12, CD36, AC000065.2,
LAMTOR4, ENSG00000288976, MEPCE, GNB2, PNPLA8, POT1, AC099552.5, INTS9, HMBOX1, POFUT3, AC022182.1, BHLHE22, KCNB2, STAU2-AS1, RNF19A, ENSG00000253633, EIF3E, EMC2, LY6K, MLLT3, TUT7, PTCH1, C5, RABGAP1, ENSG00000286718,
PTGES2, CERCAM, TSC1, MED22, RPS6KA3, HUWE1, MIR223HG, NXT2, ALG13, SLC25A43, G6PD, ATAD3A, PANK4, PGD, ZBTB17, PAFAH2, TENT5B, TAF12, MAP7D1, RRAGC, RRAGC-DT, LOC130932201, ELOVL1, ENSG00000288772, ENSG00000237352,
LINC01359, MIER1, AC092807.3, ENSG00000223745, MIR760, DNTTIP2, S1PR1, PRPF38B, ENSG00000290126, RNVU1-4, ENSG00000244619, LIX1L, CDC42SE1, S100A10, S100A2, TPM3, MTX1, SLAMF8, ENSG00000289121, UCK2, TNFSF4, KLHL20, RABGAP1L-DT, AXDND1, MDM4,
HSD11B1-AS1, NTRAS, DTL, INTS7, CAPN2, COA6, COA6-AS1, AL513303.1, DCLRE1C, STAM, STAM-DT, DNAJC1, SGMS1, ENSG00000226200, SAR1A, USP54, BMS1P4-AGAP5, GLUD1P3, BMS1P4, ENSG00000290737, POFUT4, ENSG00000279689, ANXA11, CCSER2, ENSG00000289512,
OGA, PRDX3, BUB3, STIM1, SMPD1, DENND2B, TMEM9B, ENSG00000254860, WEE1, ZBED5, ZBED5-AS1, ENSG00000255400, SAAL1, ENSG00000255254, SAA1, RNA5SP334, PRRG4, CAPRIN1, EHF, TRIM44, CELF1, FADS2, ROM1, EML3, TAF6L,
AP001160.2, POLD3, EMSY, EMSY-DT, LINC02757, CLNS1A, PCF11, HIKESHI, C11orf65, CFAP68, FDXACB1, ENSG00000258529, ATP5MG, AP001267.1, PRDM10, PRDM10-DT, KLRK1-AS1, DDX47, ENSG00000255968, BMAL2, SCAF11, ENSG00000289046, LMBR1L, DIP2B, CS,
ENSG00000257303, STAT2, NEMP1, ENSG00000257953, ENSG00000256083, FRS2, GLIPR1L1, AC121761.2, AC008149.1, AC063948.1, HSP90B1, C12orf75, FICD, LINC01498, MIR6760, AC009731.1, SPRING1, RNFT2, RNF34, ENSG00000286586, AC122688.2, PXMP2, POLE, ENSG00000256632, ZNF26,
ENSG00000238132, FNDC3A, RN7SKP9, PRECSIT, LAMP1, ZNF219, PSMB5, C14orf119, HOMEZ, CHMP4A, ENSG00000254692, TINF2, ENSG00000289979, CDKL1, AL359397.1, SAV1, ENSG00000289866, FRMD6, RTRAF, GMFB, ENSG00000279633, ZFYVE26, AL133313.1, PSEN1, JDP2,
ENSG00000258748, ENSG00000289840, KLF13, EMC7, PGBD4, SRP14, SRP14-DT, RHOV, ENSG00000274798, TP53BP1, MAP1A, AC051619.8, PIGB, PIGBOS1, TCF12, ENSG00000285253, ENSG00000289998, ENSG00000286488, HAPLN3, NPRL3, JPT2, FLYWCH1, MEFV, NMRAL1, ITPRIPL2,
ENSG00000261427, ZKSCAN2, ZKSCAN2-DT, KDM8, XPO6, QPRT, FBXL19, RNU6-1110P, AC009118.1, PDF, GLG1, CTRB2, ZC3H18, ENSG00000289151, AC135782.3, ANKRD11, MIR22HG, CTNS, SHPK, ENSG00000262304, ZFP3, ZFP3-DT, SLC2A4, CTC1, PLD6,
LOC124903956, BLMH, KPNB1, KPNB1-DT, SNX11, LUC7L3, NME2, USP32, BRIP1, CEP112, AC022966.2, FOXK2, WDR45B, ENSG00000279613, CHMP1B, MIR6789, SF3A2, OAZ1, ENSG00000273734, GNA15, SAFB2, SAFB, TNFSF14, YIPF2, TIMM29,
ENSG00000267519, KLF2-DT, MYO9B, IFI30, PGPEP1, ENSG00000289378, ZNF302, SCGB2B2, ENSG00000279329, ENSG00000288731, ENSG00000289246, CAPNS1, PSMC4, EGLN2, CEACAM19, FOSB, QPCTL, LOC124904731, NUP62, ENSG00000268015, RPS9, AC245052.1, U2AF2, ZNF547, TRAPPC2B,
ENSG00000268133, ZNF17, MZF1, AC108488.1, ITGB1BP1, CPSF3, SLC66A3, CYRIA, GEN1, ENSG00000227133, SNX17, EHD3, RASGRP3, CYP1B1-AS1, ENSG00000233723, ST3GAL5, RNU7-96P, UNC50, COA5, TSGA10, LIPT1, ENSG00000273155, AFF3, AC017002.6, LOC105373682,
TANC1, GORASP2, PRKRA, PJVK, ORC2, ENSG00000183308, FZD5, PER2, ENSG00000283635, SEPTIN2, SLC52A3, RALY-AS1, AL109614.1, OSER1, OSER1-DT, PI3, LOC105372703, PRPF6, SETD4, ENSG00000236677, PIGP, DYRK1A, AP001437.1, AP001437.2, LCA5L,
MCM3AP, PRMT2, ATP6V1E1, TRMT2A, RANBP1, SPECC1L, SPECC1L-ADORA2A, TPST2, NF2, ASCC2, SLC35E4, PATZ1, RTCB, EIF3D, TOB2, ENSG00000289841, CYB5R3, NCAPH2, LMF2, TRNT1, STT3B, LRRFIP2, GOLGA4, CSRNP1, AC092053.2,
SS18L2, GPX1, SUCLG2, SUCLG2-DT, NSUN3, DHFR2, TRMT10C, COPB2, COPB2-DT, COMMD2, KLHL6, TNK2, NCAPG, DCAF16, AL136537.1, PGM2, CCNG2, PRDM8, ABCG2, SMARCAD1, SMARCAD1-DT, SNHG8, SNORA24, TMA16, WDR70,
CWC27, MRPS27, TNPO1, HEXB, RN7SKP34, ENSG00000248799, HSPA9, RNA5SP200, KIAA1191, FAF2, AC008443.9, KU-MEL-3, 5S_rRNA, ZSCAN9, WHR1, DXO, BRPF3, ENSG00000246982, NFYA, RNGTT, ENSG00000280277, ENSG00000289931, AL355881.1, PLAGL1, SCAF8,
SYNJ2, PRKAR1B-AS1, MALSU1, PLEKHA8, GPR141, ENSG00000290149, TRGV7, PILRB, POP7, FBXL13, CAV1, ING3, LUC7L2, ENSG00000290095, ENSG00000239911, MCPH1, MCPH1-DT, SLC25A37, UBXN8, AC124067.2, BAG4, LSM1, ADAM9, TM2D2, PLAT,
THAP1, ENSG00000286837, AC018607.1, OSGIN2, NDUFAF6, DSCC1, ATAD2, PTK2, EXOSC4, AC109322.1, ENSG00000290230, KANK1, PDCD1LG2, GLDC, BNC2, ANKRD18B, IL11RA, ENSG00000289159, ISCA1, LINC02843, ENSG00000289123, ENSG00000289031, DAB2IP, PTGS1, TOR2A,
CDK9, MIR3960, MIR2861, PTGES2-DT, ENSG00000234705, RAPGEF1, SURF4, STKLD1, RNU6ATAC, TPRN, EHMT1, ARRDC1-AS1, ZFX, ZFX-AS1, XIAP, ZNF185, CEP104, DFFB, C1orf174, RPL22, THAP3, CAMTA1, RERE, TNFRSF1B, MIR7846,
DHRS3, ENSG00000288927, EFHD2, LOC124903852, PLEKHM2, EPHA2, CAPZB, SRRM1, RUNX3, MATN1-AS1, MTMR9LP, AC114489.1, ZMYM1, C1orf216, SNIP1, MACF1, ENSG00000291246, CDKN2C, ECHDC2, PLPP3, NFIA, ANKRD13C, ANKRD13C-DT, ZRANB2, SPATA1,
GNG5, GBP1, DR1, ENSG00000225938, GNAT2, AMPD2, ST7L, CAPZA1, HIPK1-AS1, MAB21L3, GBA1, MSTO1, SLC25A44, TMEM79, AL590666.3, DEDD, NUF2, LOC127814295, AL359962.3, Z97198.1, ABL2, PIK3C2B, NUCKS1, EIF2D, DYRK3,
DYRK3-AS1, BATF3, EPRS1, SEPTIN7P13, ENSG00000291068, H3-3A, ACBD3, PARP1, DESI2, ZNF496, ZNF496-DT, ENSG00000289728, SKIDA1, AL358780.1, ENKUR, PDSS1, SELENOOLP, ENSG00000279212, CREM, ZNF239, JMJD1C, SUPV3L1, ANKRD22, STAMBPL1, KCNIP2-AS1,
ENSG00000228169, ENSG00000228485, INPP5F, MCMBP, SLC67A1, ARFIP2, TIMM10B, ENSG00000283977, SAA2, RNA5SP333, SAA2-SAA4, ZDHHC13, SVIP, AC006299.1, ENSG00000284969, LOC101929918, TMEM109, LBHD1, WDR74, PRDX5, SF1, ENSG00000269038, DPF2, RNASEH2C, PELI3,
KDM2A, DGAT2, DGAT2-DT, LRRC32, CCDC83, ENSG00000279742, FUT4, BIRC2, ENSG00000288833, CASP4, ENSG00000287245, BUD13, BUD13-DT, ENSG00000285827, PHLDB1, HMBS, MIRLET7A2, CCDC15, CCDC15-DT, DCPS, TIRAP-AS1, ARHGAP32, LTBR, AC125494.2, ZNF705A,
M6PR, CLEC7A, AEBP2, INTS13, FGFR1OP2, ERGIC2, FLJ13224, YARS2, AC087588.3, ABCD2, TUBA1C, ENSG00000258101, TROAP, FMNL3, ATF7, ATF7-NPFF, ITGA5, ARHGAP9, CTDSP2, TBK1, ENSG00000257725, NUDT4, PLXNC1, TXNRD1, KCTD10,
ATP2A2, ENSG00000289311, CCDC92, ZNF664, ENSG00000274874, SLC15A4, GTF3A, AL138963.4, PHF11, SPRYD7, TRIM13, RBM26, DOCK9, FGF14-IT1, FGF14-AS2, SUPT16H, LOC107984643, TRAJ48, ENSG00000258457, ENSG00000259132, CDH24, BCL2L2, RABGGTA, AL096870.6, AL096870.8,
ADCY4, AL352984.1, FBXO33, MIS18BP1, LRR1, ACTN1, FOS, LINC01629, AC007686.3, CCDC88C, BDKRB2, ENSG00000258691, CCNK, SETD3, BEGAIN, AL132712.2, AL583722.4, UBE3A, CDIN1, CHST14, LYSMD2, TCF12-DT, TIPIN, UACA, SNX33,
ETFA, NGRN, ENSG00000275674, TIGD7, ZNF75A, ZNF597, ALG1, RSL1D1, ENSG00000263307, IL27, AC133550.3, ENSG00000198106, ENSG00000289029, LOC112694756, DCTPP1, ZNF267, AC007610.2, KIFC3, FHOD1, SLC12A4, NFAT5, DDX19B, ZNF19, DHODH, VN2R10P,
TAF1C, IL17C, ENSG00000235361, SGSM2, TSR1, ENSG00000289388, NLRP1, FGF11, KDM6B, STX8, MGC12916, TRPV2, COPS3, SREBF1, SACK1G, WSB1, MIR4522, PIGS, AC104984.1, ACACA, SNORA21, GRB7, NR1D1, ZNF385C, NAGLU,
ENSG00000266929, AC100793.2, RNU6-1158P, SKA2, PRR11, PSMD12, AC005332.1, UNK, MIR4738, SEPTIN9-DT, TMC6, TMEM235, AFG3L2, LDLRAD4, ABHD3, CABLES1, PHLPP1, ENSG00000266256, ARHGAP45, MBD3, ENSG00000288906, CACTIN, DPP9, MLLT1, C3,
ANGPTL6, CDKN2D, LDLR, C19orf53, AC008686.1, CHERP, AC008764.6, HAUS8, USE1, NIBAN3, ELL, ENSG00000213999, TSSK6, NDUFA13, ENSG00000258674, SARS2, MRPS12, RPS16, EID2, MAP3K10, CCDC97, LOC105372401, TGFB1, ERCC1, SNRPD2,
PPP5C, PRR12, BCL2L12, IRF3, PNKP, ATF5, AC010325.2, C19orf48P, MYADM, MBOAT7, TSEN34, ZNF587, RRM2, AC012456.2, AC009486.1, TRIB2, SELENOI, ADGRF3, SLC5A6, ATRAID, ENSG00000290100, AC010883.1, UGP2, AFTPH, ENSG00000260101,
PCBP1, MAT2A, PARTICL, USP39, C2orf68, CNNM3, ENSG00000289135, ANAPC1, ZC3H6, IL1B, MTATP6P26, ERCC3, AC068282.1, WDR33, SMPD4, SMPD4BP, MZT2A, PSMD14-DT, COBLL1, ENSG00000214369, GPR155, ENSG00000226853, HNRNPA3, AC079305.3, MIR4444-1,
ASNSD1, ASDURF, ENSG00000286165, ICA1L, CYP20A1, ENSG00000289294, ARPC2, DAW1, ENSG00000183514, ENSG00000289157, INPP5D, AC104667.1, PDYN-AS1, BFSP1, TTLL9, RALY, CPNE1, ENSG00000274760, PTPN1, ZFP64, RAE1, APCDD1L, APCDD1L-DT, ADRM1, SLCO4A1,
DIDO1, PPDPF, CHODL, TTC3, MX2, MIR6070, ENSG00000288842, ENSG00000288885, LOC124905170, ENSG00000215464, TFIP11, TFIP11-DT, NIPSNAP1, PIK3IP1, ENSG00000228839, RPS26P59, APOBEC3B, LOC730668, TRCR1, CIDEC, EAF1, METTL6, BTD, UBE2E1, OSBPL10-AS1,
EIF1B, ENTPD3-AS1, ZNF35, CXCR6, GMPPB, LINC03143, TEX264, LOC124906237, ENSG00000285685, ITIH1, PTPRG, GBE1, CGGBP1, PROS1, ENSG00000243276, WDR5B, ENSG00000242531, WDR5B-DT, CFAP92, MBD4, IFT122, TFDP2, PLS1, AC092944.1, MAP3K13,
BCL6, LINC02026, ENSG00000232874, XXYLT1, RPL35A, SLC2A9-AS1, HS3ST1, ADGRA3, CCDC149, PCDH7, FAM47E, LAMTOR3, PPA2, FAM241A, ALPK1, EXOSC9, TMEM184C, ENSG00000251298, CLCN3, ICE1, ICE1-DT, GOLPH3, ENSG00000272086, ZFR, RIMOC1,
ANXA2R, ELOVL7, CDK7, ANKRA2, UTP15, FAM151B, FAM151B-DT, ENSG00000250362, STARD4-AS1, ARL14EPL, SRFBP1, LMNB1, LMNB1-DT, HSPA4, AC113410.4, ENSG00000279691, DDX46, APBB3, SLC35A4, LINC01844, AC008625.1, LOC100128059, RAB24, PRELID1, PRR7,
MSANTD5, ZSCAN16, ENSG00000224157, GNL1, PRR3, NRM, VARS2, SNORD48, SNHG32, AL645941.3, VPS52, RPS18, ABCC10, HSP90AB1, CD2AP, ENSG00000270761, ELOVL5, FILIP1, CEP162, UFL1, ENSG00000233797, ATG5, RNU6-653P, CCN2, LOC124900217,
FUCA2, RAB32, GINM1, ARID1B, ERMARD, DYNLT2, ZNF890P, ENSG00000271253, ENSG00000227014, DBF4, SLC25A40, AC003991.1, CDK14, SYPL1, DNAJB9, THAP5, SMIM30, ENSG00000289630, TFEC, SND1, ENSG00000240790, CNOT4, CASP2, ENSG00000231840, CUL1,
EZH2, AC099552.3, XKR6, TNFRSF10D, EPHX2, AC084024.3, MCM4, PRKDC, AC103769.1, PDE7A, ENSG00000272192, AC021785.1, LRRCC1, E2F5, WWP1-AS1, NIPAL2, EIF3H, UTP23, FAM91A1, MIR1207, ENSG00000289405, SPATA6L, AL591222.1, TZMP1, BAG1,
PTAR1, SMC5, ENSG00000268364, ENSG00000270954, HNRNPK, ZNF169, ANP32B, TEX10, PRPF4, CDC26, RPL7A, HMGN1P33, SNRPEP9, GK, ZNF41, ENSG00000196741, CSTF2, TBC1D8B, PLS3, HCFC1, ISG15, RNU1-1, AL137802.2, SRSF10, MTFR1L,
AL020996.1, PDIK1L, EYA3, EPB41, SRSF4, AC092265.1, LAPTM5, RHBDL2, FOXJ3, ZNF691, ZNF691-DT, LOC107984948, PRDX1, KLHL27, ENSG00000227857, EPS15, CZIB, CZIB-DT, PARS2, ENSG00000233008, SH3GLB1, LRRC8D, TMED5, CCDC18, BCAR3,
SLC35A3, AC118553.1, ENSG00000283761, DBT, DPH5, DPH5-DT, RNPC3, RNPC3-DT, AHCYL1, KCNA2, MOV10, MAN1A2, NBPF20, PIAS3, PRKAB2, ENSG00000180867, AC242426.2, ENSG00000286185, NOTCH2NLC, C1orf56, C2CD4D, IL6R, FLAD1, DAP3, YY1AP1,
SSR2, LOC105371729, SMG5, BCAN-AS2, NDUFS2, AL031733.2, GS1-204I12.4, ENSG00000228238, PTGS2, ENSG00000273129, ZBTB41, ENSG00000290127, IPO9, IPO9-AS1, IRF6, ENSG00000289700, LPGAT1, LPGAT1-AS1, NSL1, TATDN3, KCTD3, EPHX1, ENSG00000287627, ENSG00000228044, LGALS8,
CATSPERE, NMT2, FAM171A1, MIR1915HG, ARHGAP21, APBB1IP, TFAM, SEC24C, LOC124902453, ENSG00000226659, TCTN3, AL139241.1, SUFU, SEC23IP, AC063960.1, PTPRE, FUOM, PAOX, RNH1, KCNQ1, NAP1L4, STIM1-AS1, AC090587.2, TRIM5, TMEM41B,
IPO7, PARVA, CYP2R1, SPTY2D1, TMEM109-DT, SYT7, TRMT112, VPS51, CDC42EP2, RBM4B, AP001885.2, AIP, DLG2, CWC15, KDM4D, SIK3, MSANTD2, MSANTD2-AS1, RPUSD4, SIRAL1, ST3GAL4, GAPDH, ING4, AC125494.1, ZNF384,
ENSG00000289303, PTMS, GPRC5A, ETNK1, ETNK1-DT, AC087239.1, ENSG00000289928, ENSG00000255760, HDAC7, ENSG00000257763, DDN-AS1, ENSG00000258017, ACVRL1, AAAS, GPR84, RAB5B, ANKRD52, BAZ2A, XPOT, TBC1D15, LRRIQ1, TSPAN19, NR2C1, LINC02453, TCP11L2,
PRDM4, ISCU, UBE3B, TESC, ENSG00000258285, PRKAB1, AC084018.2, SFSWAP, GJB2, LINC00463, LINC01053, AL137060.3, ENSG00000178734, RBM26-AS1, SOX21, SOX21-AS1, RAP2A, AL442067.3, NALCN, ERCC5, CARS2, AL442128.2, TRAV13-2, JPH4, G2E3,
PNN, SAMD4A, MAPK1IP1L, AP5M1, EXOC5, MIR625, ACTN1-DT, SLC39A9, ERH, AC013451.2, EIF2B2, IRF2BPL, ASB2, PAPOLA, ENSG00000260806, EXOC3L4, LINC03034, NOP10, NUTM1, LINC02915, EIF2AK4, RTF1, TMEM87A, GANC, CEP152,
ENSG00000259700, ARPP19, RSL24D1, ZWILCH, AAGAB, IQCH, NPTN, ENSG00000260483, GDPGP1, CIB1, ENSG00000284626, IQGAP1, VPS33B, VPS33B-DT, AC068831.6, ENSG00000284946, ENSG00000291301, CRAMP1, PAQR4, MMP25, ENSG00000263212, ABCC1, ABCA15P, ENSG00000283421, VKORC1,
ENSG00000255439, MIR1538, CFDP1, AC009163.7, PRDM7, ENSG00000272884, PFAS, RPL26, ENSG00000263809, ENSG00000288750, UBB, LLGL1, POLDIP2, VMA12, ENSG00000258924, AC024267.3, C17orf75, LOC101929494, CWC25, MIR4727, MED24, GHDC, TUBG1, RETREG3, EZH1,
VPS25, PTGES3L-AARSD1, RUNDC1, PTGES3L, RPL27, SLC25A39, LOC124904009, MAP3K14, ARHGAP27, ENSG00000263293, HOXB9, LOC101927253, MAP3K3, GPRC5C, CASKIN2, FBF1, ACOX1, TEN1, TEN1-CDK3, LINC01925, YES1, CBX3P2, SMCHD1, RALBP1, AP005120.1,
RBBP8, SETBP1, MBD1, SMAD4, ENSG00000289868, ARID3A, MIDN, DAZAP1, LMNB2, TNFSF9, RPL21P129, AC024575.1, ELOF1, GET3, MIR5684, ADGRE2, C19orf44, CALR3, MED26, ENSG00000141979, TMEM38A, SMIM7, ENSG00000268790, AC010319.3, GDF15,
KXD1, ENSG00000064489, RFXANK, BORCS8, ZNF101, ZNF599, ECH1, XRCC1, PINLYP, ZNF230, ZNF230-DT, AP2S1, CCDC9, RPS11, ZNF83, AC010327.5, AC010327.7, HSPBP1, CCDC106, ZNF264, ZNF543, ZNF304, AC005261.2, LOC124904784, ERVK3-1,
ZNF584, ENSG00000232098, ZBTB45, AC093904.1, ENSG00000270488, AC009486.2, DNMT3A, EIF2AK2, SOS1, MSH6, PRORSD1P, PNPT1, ENSG00000289943, ENSG00000237979, TPRKB, MRPL19, ENSG00000213400, TMSB10, RNU1-38P, ZNF892, ENSG00000289370, TMEM127, NCAPH, ACOXL-AS1, MZT2B,
ORC4, MBD5, RBM43, ENSG00000213160, MAP3K20, AC010894.3, PMS1, ORMDL1, DNAH7, FTCDNL1, ENSG00000289002, MIR9500, DNPEP, CHPF, TMEM198, THAP4, ATG4B, NSFL1C, CDS2, GPCPD1, MYH7B, GSS, RAB5IF, PKIG, TP53RK,
ENSG00000271784, CSE1L, CSE1L-DT, STAU1, ADNP-AS1, ZNF217, AL357033.1, FNDC11, MIR155, ENSG00000223799, IL10RB, ENSG00000159216, AP001432.1, BRWD1, SLC19A1, YBEY, ADA2, KLHL22, LZTR1, AC002470.1, MIF, PES1, SELENOM, LIMK2, CBY1,
FAM227A, AL021707.8, LOC124905119, POLDIP3, Z93241.1, RNU12, CDPF1, ENSG00000289858, LOC105377205, PIM3, MAPK11, CIMAP1B, KLHDC7B, HACL1, RAB5A, EFHB, UBP1, CCDC13, C3orf86P, TREX1, HYAL2, ATXN7, MAGI1, ENSG00000291222, ARL13B,
NIT2, SLC35A5, ATG3, ATP6V1A, NAA50, B4GALT4, GOLGB1, ENSG00000288868, ENSG00000288769, UBA5, ACAD11, MSL2, PIK3CB, RBP1, TM4SF1-AS1, ENSG00000289409, RSRC1, KPNA4, KRT8P12, ARL14, GOLIM4, AC069243.1, MECOM, SLC7A14-AS1, ALG3,
EEF1AKMT4, EEF1AKMT4-ECE2, POLR2H, ENSG00000289331, ENSG00000290021, MB21D2, XXYLT1-AS2, RN7SL36P, AC069213.1, TMEM175, GAK, RGS12, TBC1D14, WDR1, PGCKA1, TEC, ENSG00000287534, GRSF1, ANKRD17, SCARB2, THAP9, THAP9-AS1, PYURF, PIGY, PIGY-DT,
HERC3, ARHGEF38, ENSG00000250522, NPNT, LARP1B, SH3D19, TMEM144, EGFLAM, OXCT1, ENSG00000248668, AC008875.3, KGD4, AK6, RAD17, TAF9, ZBED3, ZBED3-AS1, LHFPL2, ZFYVE16, ENSG00000289317, ZCCHC9, CKMT2-AS1, EFNA5, STARD4, LINC01843,
SIL1, SPATA24, SRA1, DELE1, AC008676.1, LINC01847, ZBED8, PDLIM7, ENSG00000285578, CDYL, FARS2, LYRM4, SLC35B3, ENSG00000285219, GMNN, H2AC4, HFE, H3C4, BTN2A2, FLOT1, ENSG00000272273, ABHD16A, VARS1, HSPA1B, ENSG00000289829,
LINC03219, ENSG00000289559, SYNGAP1, TAF11, C6orf89, CCDC167, MDGA1, ZFAND3-DT, BYSL, MED20, ENSG00000288721, CNPY3, ENSG00000287825, PPP2R5D, PPP2R5D-DT, CUL7, ZNF318, ENSG00000287055, TNFRSF21, SCAT8, COL19A1, PGM3, RWDD2A, MDN1, CD164,
AL359711.2, ECHDC1, ENSG00000230533, CCDC28A, CCDC28A-AS1, ENSG00000289851, ENSG00000288970, PSMB1, PRKAR1B, ZFAND2A, ZFAND2A-DT, AC006483.2, EIF2AK1, ETV1, GARS1, C7orf25, NUDCD3, LINC00174, CLDN4, LIMK1, CCDC146, ENSG00000214439, ENSG00000291121, BRI3, CYP3A5,
KMT2E, ENSG00000239569, MIR6132, CPED1, TBXAS1, TCAF1, ZNF775, SLC4A2, ENSG00000253257, LOC124900256, CSGALNACT1-AS1, CCAR2, LOC254896, ENSG00000284956, EXTL3, LOC107986935, ANK1, SLC20A2, AC064807.3, MSC-AS1, MRPS28, ENSG00000260493, AC011773.1, TMEM64, LOC124906712,
STK3, ZNF572, ZNF623, ZNF517, TTC39B, CNTLN, TOPORS, ENSG00000288684, ENSG00000279489, PIGO, PIGO-AS1, STOML2, LOC101927234, RMI1, PTPDC1, PTCSC2, TGFBR1, TNC, NIBAN2, PTRH1, FUBP3, NOTCH1, SYAP1, CXorf58, APOO,
MIR4769, CFP, ENSG00000283743, FTSJ1, RBM3, AC115618.1, PIM2, TAF1, RPS4X, ENSG00000289923, FIRRE, HTATSF1, MTMR1, RPL10, ENSG00000272438, SSU72, SSU72-AS1, AL139246.5, ENO1, ENO1-AS1, PIK3CD, ENSG00000236936, LOC107984928, RPL11, GALE

Transcription factor: RELA (RELA proto-oncogene, NF-kB subunit)
